Structure: V6L.p
Species: Caenorhabditis elegans
Database: WormBase anatomy annotations
Description: post-embryonic cell of pedigree V6L.p
Identifier: WBbt:0007480
Parent terms: is a post-embryonic cell

Genes expressed here (2):
- pop-1 (Protein pop-1): WBPaper00004579
- mcm-4 (DNA replication licensing factor mcm-4): WBPaper00037904
